HSF1 (Homo sapiens): relations recorded in MSigDB transcription factor motif sets

HSF1 controls expression of AAMDC; AAMP; ABCC5; ABCD1; ABHD3; ACOT7; ACTN2; ADAM15; ADAMTS2; ADAMTS9; ADCY6; ADCY8; ADM; AGPAT1; AHCTF1; AKAP13; ALKBH6; AMIGO2; AMOT; ANKRD22; ANKRD28; ANKS1A; AOC2; ARHGAP21; ARHGAP6.
HSF1 controls expression of ARL6IP6; ARMCX3; ASAH2; ASCL4; ASNS; ATG13; ATG4A; ATL2; ATP1B2; ATP1B3; ATP2C1; ATP6V1A; B4GALT5; BANF2; BAZ1A; BCAP31; BCL6; BCL9; BDNF; BMP3; BMPR2; BNC2; BPIFB1; BRINP3; C10orf53.
HSF1 controls expression of C12orf50; C1orf116; C7; CACHD1; CACNA1A; CACNA1D; CACNA2D2; CADM1; CAMKK2; CARF; CASQ2; CBFA2T3; CBX3; CBY1; CCDC140; CCDC65; CCM2; CCNG1; CCT2; CCT3; CCT4; CCT8; CD9; CDH10; CEPT1.
HSF1 controls expression of CHD1; CHD2; CHML; CHORDC1; CHST2; CHST8; CISH; CLASRP; CLDN2; CLEC4D; CLVS1; CMTM4; CNTF; CNTFR; COL13A1; COL4A5; COL4A6; COL6A3; CPA2; CREBBP; CREM; CRISP1; CRYAB; CSRNP3; CSRP3.
HSF1 controls expression of CTAGE4; CUL2; CUX1; CXCR4; CYLD; CYP1A1; CYP46A1; DAPK1; DAPP1; DAZ2; DAZL; DBI; DCAF10; DDX17; DENND1B; DERL1; DMD; DMRT1; DMRTA1; DMRTB1; DMTF1; DNAJA1; DNAJB1; DNAJB5; DND1.
HSF1 controls expression of DUSP1; DYNC1I2; E2F3; ECEL1; EDN2; EEFSEC; EFNB3; EGF; EGR3; EHD1; EIF4A2; EIF4ENIF1; EIF4G2; EIF5; ELAVL4; ELF2; ELK3; ELOVL5; ENPP2; EOMES; EPG5; EPHA2; ERO1B; EVA1C; FANCC.
HSF1 controls expression of FAP; FASLG; FBLN5; FBXW4; FGF9; FHL1; FKBP4; FLNC; FLT4; FNDC9; FOS; FOXB1; FOXD2; FOXP2; FOXR1; FSCB; FSIP2; FSTL3; FXYD2; G0S2; GAD1; GAD2; GATA3; GCH1; GDPD3.
HSF1 controls expression of GIGYF1; GIMAP4; GIPC2; GLRA3; GNAS; GOT1L1; GPBP1; GPR119; GPR17; GPRASP2; GREB1; GRIK1; GRM1; GRM8; GSN; GSTA5; GTF2I; H2AZ1; HARBI1; HCFC1; HCN4; HDAC4; HES1; HEXIM1; HIKESHI.
HSF1 controls expression of HIP1R; HIPK1; HIVEP2; HLA-B; HNRNPA2B1; HOXB1; HOXB5; HOXB8; HOXD13; HS6ST3; HSP90AB1; HSPA1A [PMID 20090934, 22496356]; HSPA1B; HSPA1L; HSPA8; HSPB1; HSPB2; HSPB8; HSPD1; HSPE1; HSPH1; HTN1; HYPK; ID4; IGFBP5.
HSF1 controls expression of IL10; IL2; IL36RN; IL6ST; IL9; ILDR2; IQUB; IRF1; IRF2BPL; ISYNA1; ITGA8; IZUMO1; JAM3; JAML; JMJD6; JUN; KANK2; KCNQ1; KCNS2; KLHL28; KNTC1; KRIT1; KRT81; KRT85; KTN1.
HSF1 controls expression of LAMTOR3; LAP3; LENEP; LHFPL2; LHX3; LIN37; LINC00114; LINC00173; LINC00314; LINC00597; LINC01106; LMAN2L; LMTK2; LRP1; LRRC8B; LUC7L3; LUZP1; MAGEH1; MAGI3; MAP2; MAP4K4; MAP6; MAPK14; MAPK1IP1L; MARCHF10.
HSF1 controls expression of MARCKSL1; MARK3; MAT2A; MBNL2; MDFIC; ME1; MEF2C; MGLL; MKX; MMP16; MOBP; MORF4L2; MRPL45; MRPS6; MTMR11; MYOCD; NAA30; NAA50; NANS; NDNF; NEK6; NETO2; NFAM1; NFATC3; NFATC4.
HSF1 controls expression of NFKBID; NKPD1; NNAT; NOB1; NOL4; NOSIP; NR2C2; NR2F1; NRF1; NRN1L; NRXN3; NT5C3A; NTF4; NUFIP2; ODAPH; OGT; OPRD1; OSR2; OTP; OTX2; P4HA1; PACSIN3; PAK1IP1; PAK3; PARVB.
HSF1 controls expression of PAX3; PCDH10; PDE6D; PHF6; PIKFYVE; PIM1; PIP5K1A; PIP5K1C; PIP5K1P1; PKN3; PLBD1; PLEC; PLEKHB1; PLOD1; PLXDC2; PLXNA2; PLXNC1; PNKD; PNMA1; PNRC1; POLD4; POPDC3; POU4F3; PPID; PPM1D.
HSF1 controls expression of PPP2R2C; PPP2R5C; PPT2; PRDM1; PRDM12; PRKAG1; PSD3; PSEN1; PSENEN; PSMD10; PTGIS; PTHLH; PURA; PURG; RAB6B; RALGDS; RASGEF1A; RASGRP2; RAVER1; RBFOX1; RBPJ; RBPMS; RFX3; RFX4; RGS1.
HSF1 controls expression of RGS8; RHBDF2; RIMS2; RNF144B; RNF220; RNF5; RORB; RPH3AL; RPRD2; RSF1; RSRC2; RTL9; RTN1; RUNDC3A; SCAMP1; SCG2; SCUBE3; SEM1; SEMA3A; SERPINH1; SETD2; SHANK1; SHC3; SHISA6; SIDT1.
HSF1 controls expression of SIX4; SLC24A4; SLC25A41; SLC2A4; SLC35F3; SLC36A2; SMAD1; SMYD1; SND1-IT1; SOCS2; SP4; SPAG9; SPEN; SPIN1; SPO11; SREBF2; SRP54; SRSF1; SSBP3; ST13; ST8SIA1; STAG2; STARD13; STC1; STIM2.
HSF1 controls expression of STIP1; STX12; SYNJ1; SYNM; TAB2; TFAP2D; TGIF1; TLK1; TLNRD1; TMCC1; TMEM107; TMEM131L; TMEM243; TMEM71; TNFAIP1; TNFRSF19; TNPO3; TOGARAM1; TOMM40L; TP63; TPM2; TRDN; TRERF1; TREX1; TRIB1.
HSF1 controls expression of TRIP10; TRMT10A; TRPC6; TRPS1; TSACC; TSHZ3; TSPAN13; TSPAN31; TSPAN6; TSSK3; TXLNGY; TYR; U2AF1L4; UBE2E2; UBR3; UBR5; UMODL1; UNC79; USP34; VASH1; VEZF1; VIS1; VTCN1; WDR12; WNT10B.
HSF1 controls expression of WNT8B; WRN; WWP1; XPO1; YWHAG; ZBTB2; ZBTB20; ZBTB32; ZBTB41; ZBTB9; ZC3H11A; ZER1; ZFAND1; ZFX; ZNF212; ZNF280C; ZNF410; ZNF654; ZNF777; ZP3.
HSF1 has its expression controlled by MIF; RFX1; YY1.